# synaptic vesicle budding from presynaptic endocytic zone membrane

Organism: Danio rerio
Source: Gene Ontology annotations
Aspect: biological process
Evidence codes: IBA biological aspect of ancestor

Evagination of the presynaptic membrane, resulting in the formation of a new synaptic vesicle.

Genes annotated directly: involved in, IBA (8):
mxa mxc dnm1b mxd mxg mxf mxe mxb

Identifier: GO:0016185
Synonyms: synaptic vesicle budding from pre-synaptic membrane; synaptic vesicle budding involved in synaptic vesicle endocytosis
Parent terms: is a synaptic vesicle budding; part of synaptic vesicle endocytosis
